GO term: germ plasm assembly
Species: Drosophila melanogaster
Database: Gene Ontology annotations
Description: The aggregation, arrangement and bonding together of a set of components to form the germ plasm, the differentiated cytoplasm associated with an oocyte, egg or early embryo that will be inherited by the cells that will give rise to the germ line.
Identifier: GO:0007315
Parent terms: is a cytoplasm organization; is a cellular component assembly; part of oocyte anterior/posterior axis specification
Child terms with annotated genes: germ plasm RNA localization (35); germ plasm protein localization (11); P granule organization (9)
Aspect: biological process
Evidence codes: HMP high-throughput mutant phenotype; IEA electronic annotation; IGI genetic interaction; IMP mutant phenotype; NAS non-traceable author statement; TAS traceable author statement

Genes annotated directly (19):
- stau (staufen): involved in, IMP PMID:2151612
- capu (cappuccino): involved in, HMP PMID:1783295; IMP PMID:2151612; NAS PMID:8970731; TAS PMID:9348297
- osk (oskar): involved in, TAS PMID:10449356; TAS PMID:11784091; TAS PMID:2151612; IMP PMID:38608012; 1 more
- bru1 (bruno 1): involved in, IGI with osk PMID:38608012
- Mer (Merlin): involved in, IEA
- psq (pipsqueak): involved in, NAS PMID:8970731
- aub (aubergine): involved in, IMP PMID:33376130
- spir (spire): involved in, HMP PMID:1783295; IMP PMID:2151612; NAS PMID:8970731; TAS PMID:9348297
- vls (valois): involved in, IMP PMID:15634703; IMP PMID:2151612; NAS PMID:8970731; TAS PMID:9988212
- tud (tudor): involved in, IMP PMID:2151612; IMP PMID:33376130; TAS PMID:8804312; TAS PMID:8970731
- Khc (Kinesin heavy chain): involved in, IMP PMID:12134163
- Tm1 (Tropomyosin 1): involved in, NAS PMID:8970731
- smg (smaug): involved in, IGI with osk PMID:38608012
- gus (gustavus): involved in, IMP PMID:12479811
- Moe (Moesin): involved in, TAS PMID:15183186; IEA
- vas (vasa): involved in, IMP PMID:2151612; TAS PMID:8804312; TAS PMID:8970731
- csul (capsuleen): involved in, IMP PMID:16753561; IMP PMID:17164419; IMP PMID:33376130
- spn-E (spindle E): involved in, NAS PMID:8970731
- mago (mago nashi): involved in, TAS PMID:9988212

Further genes annotated to more specific terms (34):
armi, btz, CG7483, Chc, chic, cuff, DCP1, DCP2, DCTN2-p50, dlg1, egl, exu, fs(1)K10, Ge-1, glo, Hrb27C, Hsp83, Kots, lost, mon2, orb, papi, par-1, Pat1, qin,
Rab6, Rbsn-5, rump, scrib, SmD3, sqd, swa, tej, tsu
